# MP_PULMONARY_ARTERY_STENOSIS

Organism: Mus musculus
Source: MSigDB 2026.2.Mm, Mammalian Phenotype Ontology

abnormal narrowing or constriction of the pulmonary artery

Members (6):
Cntrl Hey2 Rxra Lox Map2k1 Cited2

Exact source: MP:0010457
